Biliary atresia extrahepatic
Homo sapiens, Enrichr library Rare Diseases GeneRIF Gene Lists

Set type: genes associated with a disease
Resource: https://www.ncbi.nlm.nih.gov/gene/about-generif

Genes (31):
- JAG2 (jagged canonical Notch ligand 2)
- HAMP (hepcidin antimicrobial peptide)
- IL1B (interleukin 1 beta)
- HLA-DRB1 (major histocompatibility complex, class II, DR beta 1)
- JAG1 (jagged canonical Notch ligand 1)
- IL18 (interleukin 18)
- IL32 (interleukin 32)
- ABCB4 (ATP binding cassette subfamily B member 4)
- HLA-DQB1 (major histocompatibility complex, class II, DQ beta 1)
- ARF6 (ARF GTPase 6)
- IL10 (interleukin 10)
- HLA-A (major histocompatibility complex, class I, A)
- HSPG2 (heparan sulfate proteoglycan 2)
- NR1H4 (nuclear receptor subfamily 1 group H member 4)
- NOTCH2 (notch receptor 2)
- HLA-DQA1 (major histocompatibility complex, class II, DQ alpha 1)
- HLA-DPB1 (major histocompatibility complex, class II, DP beta 1)
- IL6 (interleukin 6)
- XPNPEP1 (X-prolyl aminopeptidase 1)
- IL1A (interleukin 1 alpha)
- SPP1 (secreted phosphoprotein 1)
- STAT3 (signal transducer and activator of transcription 3)
- AFDN (afadin, adherens junction formation factor)
- DCDC2 (doublecortin domain containing 2)
- DLL4 (delta like canonical Notch ligand 4)
- ADD3 (adducin 3)
- ENPP2 (ectonucleotide pyrophosphatase/phosphodiesterase 2)
- IL33 (interleukin 33)
- MIR145 (microRNA 145)
- HLA-B (major histocompatibility complex, class I, B)
- CXCL8 (C-X-C motif chemokine ligand 8)
